Disease: Liver Abscess
Species: Homo sapiens
Database: DisGeNET, all sources
UMLS: C0023885
Class: Disease or Syndrome

Score 0.1 to 0.3 (8):
- NCF1 (neutrophil cytosolic factor 1)
- CTSC (cathepsin C)
- CYBA (cytochrome b-245 alpha chain)
- CYBB (cytochrome b-245 beta chain)
- NCF2 (neutrophil cytosolic factor 2)
- NCF4 (neutrophil cytosolic factor 4)
- STAT1 (signal transducer and activator of transcription 1)
- CYBC1 (cytochrome b-245 chaperone 1)

Score below 0.1, mostly text-mined (14):
ALDOA, CALR, CSF3, CYP3A4, DECR1, DPEP1, EDNRB, IFNG, MPO, ADAM17, SLC9A6, EBP, SUMF2, LOC112694756
